GO term: intrinsic apoptotic signaling pathway in response to endoplasmic reticulum stress
Species: Danio rerio
Database: Gene Ontology annotations
Description: The series of molecular signals in which an intracellular signal is conveyed to trigger the apoptotic death of a cell. The pathway is induced in response to a stimulus indicating endoplasmic reticulum (ER) stress, and ends when the execution phase of apoptosis is triggered. ER stress usually results from the accumulation of unfolded or misfolded proteins in the ER lumen.
Identifier: GO:0070059
Synonyms: apoptosis in response to ER stress; apoptosis triggered by ER stress; endoplasmic reticulum stress-induced apoptosis; ER stress-induced apoptosis; intrinsic apoptotic signaling pathway induced by endoplasmic reticulum stress
Parent terms: is a response to endoplasmic reticulum stress; is a intrinsic apoptotic signaling pathway
Aspect: biological process
Evidence codes: IBA biological aspect of ancestor; IMP mutant phenotype; ISS sequence or structural similarity

Genes annotated directly (6):
- map3k5 (mitogen-activated protein kinase kinase kinase 5): involved in, IBA
- ddit3 (DNA damage inducible transcript 3): acts upstream of or within, IMP PMID:21920315
- tmem117 (transmembrane protein 117): involved in, ISS; IBA
- atf4a (activating transcription factor 4a): involved in, ISS
- tp63 (tumor protein p63): acts upstream of or within, IMP PMID:21920315
- bag6l (BCL2 associated athanogene 6, like): involved in, ISS
